abnormal rhombomere 2 morphology
Mus musculus, Mouse Genome Informatics, Mammalian Phenotype annotations of single-gene genotypes

any structural anomaly of the second transiently divided segment of the developing rhombencephalon; rhombomeres are lineage restricted, express different genes from one another, and adopt different developmental fates; rhombomeres are numbered in caudal to rostral order

Identifier: MP:0012788
Parent terms: is a abnormal rhombomere morphology

Genes whose perturbation gives this phenotype (1):
- Hoxa2 (homeobox A2): Hoxa2<tm1Ipc>/Hoxa2<tm1Ipc> PMID:10230789; Hoxa2<tm1(tetO)Mllo>/Hoxa2<tm1(tetO)Mllo> PMID:12412013; Hoxa2<tm1Fmr>/Hoxa2<tm1Fmr> PMID:12412013
